# HP_ABNORMAL_CD4_T_CELL_SUBSET_PROPORTION

Organism: Homo sapiens
Source: MSigDB 2026.2.Hs, Human Phenotype Ontology

Abnormal CD4+ T cell subset proportion. Abnormal increase or decrease of any CD4+ T cell subpopulation, measured as percentage of total CD4+ T cells in the blood, compared to a reference range for a given sex and age-group. []

Members (29):
IKZF2, POLD3, AK2, ITPR3, CTNNBL1, POLD1, NHEJ1, IL2RA, RAG2, HLA-DPB1, RAG1, SASH3, CARD9, DCLRE1C, SMARCAL1, MAN2B2, KDM6A, BCL10, FAS, PTCRA, CASP10, FASLG, PIK3CG, CARD11, BCL11B,
IL27RA, PIK3R1, IRF4, KMT2D

Exact source: HP:0031392
